Organism: Homo sapiens
Source: Probes & Drugs

Targets (5):
- KDM4E (lysine demethylase 4E): biochemical pActivity 4.4
- MAPT (microtubule associated protein tau): biochemical pActivity 4.65
- LMNA (lamin A/C): biochemical pActivity 4.65
- ALDH1A1 (aldehyde dehydrogenase 1 family member A1): biochemical pActivity 4.4
- GPR55 (G protein-coupled receptor 55): biochemical pActivity 6.18

Compound: PD226969
